negative regulation of odontogenesis (GO:0042483)
Mus musculus, miEAA, GO Annotations indirect mature

microRNAs (4):
mmu-miR-143-5p mmu-miR-26a-5p mmu-miR-30e-5p mmu-miR-425-5p
